# 2,3-dihydroxybenzoate-serine ligase activity

Organism: Pseudomonas aeruginosa PAO1
Source: Gene Ontology annotations
Aspect: molecular function
Evidence codes: IBA biological aspect of ancestor

Catalysis of the reaction: ATP + 2,3-dihydroxybenzoate + L-serine = products of ATP breakdown + N-(2,3-dihydroxybenzoyl)-L-serine.

Genes annotated directly (3):
- PA1221 (hypothetical protein): enables, IBA
- pvdJ (pyoverdine biosynthesis protein PvdJ): enables, IBA
- ambB (protein AmbB): enables, IBA

Identifier: GO:0047527
Parent terms: is a acid-amino acid ligase activity
